hsa-miR-4664-5p
Homo sapiens, DIANA-TarBase v9

Targets supported by HITS-CLIP (536):
ABCA2, ABI2, ACACA, ACTB, ACTG1, ACVR2B, ADCY2, ADGRA1, ADGRL1, ADGRL3, ADNP2, AFF4, AGO1, AGO4, AGPAT1, AKAP12, AKAP6, AKTIP, ALS2, ANK2, ANKFY1, ANKHD1, ANKHD1-EIF4EBP3, ANKRD28, ANKRD52,
ANKS1A, ANLN, AP2A2, APBA2, APC, APH1A, ARF1, ARF6, ARHGAP17, ARHGAP32, ARHGAP33, ARID4A, ARL2-SNX15, ARNT2, ARPC1A, ASAP1, ASPHD1, ATF7IP, ATG101, ATG13, ATL2, ATP1B2, ATP5PD, BACE1, BAG6,
BAK1, BCAS1, BCL11B, BCL2L1, BCL2L2-PABPN1, BCL6, BMPER, BRAF, BRD2, BRF2, BRWD3, BSN, BTBD8, C3, CALM1, CAMK2A, CARS1, CBX6, CC2D1A, CCAR2, CCDC28A, CCNB1IP1, CCND2, CD68, CDH10,
CDIP1, CDK11B, CDK9, CELSR3, CEP170, CEP295, CERS2, CGRRF1, CHGB, CHMP5, CHST10, CIART, CIT, CLASP1, CLIP1, CLSTN3, CLTC, CMIP, CMTM6, CNDP2, CNTN2, COIL, COL5A2, COL8A1, COPG1,
COQ6, COX7B, CPD, CPEB3, CPNE8, CPSF1, CRB1, CRTAP, CSMD2, CSNK2A1, CTBP1, CTBP2, CTIF, CTSD, CYB5D1, DAPK1, DAPK3, DCC, DDX3X, DDX52, DENND5B, DFFA, DIP2C, DISP2, DMTN,
DMXL1, DNAJB5, DNAJC5, DNAJC6, DNER, DOCK11, DVL1, DYNC1H1, ECE2, ECHDC1, ECM1, EEF1AKMT4-ECE2, EEF1G, EFNB2, EIF2A, EIF2AK1, EIF3L, ELMOD1, EML5, EMSY, ENSG00000124593, ENSG00000125695, ENSG00000248751, ENSG00000249967, ENSG00000255508,
ENSG00000258790, ENSG00000259529, ENSG00000266953, ENSG00000272410, ENSG00000280893, ENSG00000281348, ENSG00000281593, ENSG00000282034, ENSG00000283782, ENSG00000284292, ENSG00000284431, ENSG00000285245, ENSG00000285304, ENSG00000285953, ENSG00000288681, ENSG00000289027, ENY2, EPHA5, FAM168A, FAM171A1, FAM222B, FASN, FAT3, FBN1, FBXL12,
FBXO33, FBXO34, FEM1A, FGD1, FLNB, FN1, FN3KRP, FNBP4, FNDC4, FOSL2, FOXN3, FURIN, FUT8, FZR1, GBF1, GCC2, GDA, GDI1, GPC4, GPI, GRIA2, GRIN2A, GRK3, GSTM2, GTF2I,
HARS1, HEATR1, HEATR5B, HECTD4, HECW1, HERC1, HERC2, HIPK1, HIPK2, HNRNPDL, HOMER1, HSPA2, HSPA4, HTT, IDE, IDH3B, IFITM1, IGFBP5, IGSF21, IGSF9B, IRGQ, ITGAV, JAM2, JARID2, JMJD7,
KALRN, KBTBD7, KCNA6, KCNAB3, KCND2, KCNH1, KCNJ6, KCNQ5, KDM3B, KDM6A, KGD4, KHSRP, KIAA0040, KIAA0586, KIAA1549L, KIF1A, KIF25, KIF5C, KMT2A, KNDC1, KRIT1, KYAT1, L3MBTL2, LAMTOR3, LARP1,
LHX2, LMO3, LRP1, LRP8, LRRC4, LRRC75B, LRRC8D, LRRN2, LRRN3, LSS, LTBP1, LY6H, LY75, LY75-CD302, MAGI2, MAN1C1, MAN2B2, MANEAL, MAP1B, MAP2K2, MAP4K4, MAPK8IP2, MAPKAPK2, MAPRE3, MARF1,
MARK1, MAZ, MBD6, MED12L, MED13, MED23, MEF2D, MIDN, MMACHC, MNAT1, MORF4L2, MROH1, MRPL16, MRPS18B, MRTFA, MST1, MTMR2, MYO18A, MYO5A, MYO9A, NACC1, NADSYN1, NAGA, NAV1, NCAN,
NCOR2, NDUFS1, NECAP1, NEGR1, NEUROD6, NF2, NFASC, NGEF, NMNAT2, NNT, NOL4L, NOL9, NONO, NR2F1, NR4A3, NRBP2, NRXN3, NSG1, NSL1, NUDT3, NUP214, ODC1, OGT, OLFM1, OSBP,
OSTF1, PABPN1, PACSIN2, PAGR1, PAM, PAN3, PCDHGA9, PCMT1, PCNX1, PDCD6IP, PDK3, PDXP, PELP1, PFKM, PHACTR1, PHF20, PHF8, PHIP, PI4K2A, PIGQ, PIGT, PIKFYVE, PIM3, PIP5K1C, PKN1,
PLCB1, PLEKHA6, PLEKHH1, PLPPR4, PLXNA1, PLXNA2, PM20D2, POLR2I, POM121, PPP1R16B, PPP2R5B, PPP6R2, PPP6R3, PRICKLE2, PRKCG, PRMT7, PRORP, PRRC2B, PSMA7, PSMB1, PSMC2, PSRC1, PTPRB, PTPRN, PTPRT,
PTPRZ1, PYGB, QSER1, RAB3IP, RABGGTA, RAD50, RALGDS, RARA, RARB, RASAL2, RASSF2, RASSF8, RBFOX2, RBM14, RBM23, RELA, RFX1, RICTOR, RMND5A, RNF213, RNF26, RNF31, RNH1, ROCK2, RPAP2,
RPH3A, RPN2, RPS10-NUDT3, RPS6KA5, RPSA, RUFY2, SAC3D1, SAP130, SARS1, SCAP, SCARB2, SCMH1, SCRT1, SEC31A, SEMA4F, SENP3, SET, SETBP1, SETD1B, SETD5, SEZ6, SF3B4, SFT2D3, SGSM3, SH3PXD2A,
SHC3, SIN3B, SLC12A6, SLC25A24, SLC25A36, SLC26A11, SLC27A1, SLC36A4, SLC4A4, SLC6A1, SLC7A14, SLC9A1, SLIT1, SMARCA2, SNPH, SNX15, SOS1, SOX11, SPAG7, SPDL1, SPTB, SPTBN1, SRCAP, SRRM1, SRSF2,
SSBP3, STARD8, STARD9, STAU1, STK40, STRADA, STRN3, STUM, STXBP1, SUPT6H, SUSD1, SUZ12, SV2C, SYNRG, TADA3, TAFA2, TANC2, TARBP1, TATDN2, TBC1D10A, TBC1D9B, TET3, THAP4, TLE4, TMC7,
TMED4, TMED9, TMEM120B, TMEM144, TMEM8B, TNPO1, TNPO2, TNRC6C, TOMM6, TPR, TRIL, TRIM62, TRIP11, TSNAX, TSPYL1, TTC28, TTN, TTPAL, TTYH3, TUBB, TULP4, TYW1, UBA1, UBE4A, UBQLN2,
UNC13C, UPF1, USP10, USP11, USP48, VAT1, VKORC1L1, VPS13B, VPS4B, WARS2, WDR1, WDR37, WDR43, WDR6, WFS1, WNK1, WNK2, WRNIP1, WWP1, XRN1, YLPM1, YWHAB, YWHAH, ZBTB16, ZC3H14,
ZNF106, ZNF142, ZNF426, ZNF574, ZNF585B, ZNF594, ZNFX1, ZNRF2, ZPR1, ZUP1, ZYG11B
